# endosome membrane

Organism: Xenopus tropicalis
Source: Gene Ontology annotations
Aspect: cellular component
Evidence codes: IBA biological aspect of ancestor; IEA electronic annotation; ISS sequence or structural similarity

The lipid bilayer surrounding an endosome.

Genes annotated directly (5):
- lamp5 (lysosomal associated membrane protein family member 5): located in, ISS; IEA
- slc26a9 (solute carrier family 26 (anion exchanger), member 9): is active in, ISS
- tmem151b (transmembrane protein 151B): located in, ISS
- wdr91 (WD repeat domain 91): located in, ISS
- arhgap26 (Rho GTPase activating protein 26): located in, ISS; IEA

Genes annotated directly: located in, IEA (74):
slc46a1, napepld, vps29, kcnk6, usp8, abcc12, litafd, chmp5, steap4.2, gnpnat1, rab10, tab2, litaf, gltpd2, slc9b2, becn1, vps41, LOC116408406, mcoln3, cptp, slc30a2, LOC101730868, LOC100498592, rnf167, slc6a4,
marchf2, ehd3, sppl2b, rab8a, acap1, steap4, abca2, arhgap10, fzd7, vps26a, ehd4, pi4k2a, rhobtb1, abcc5, vps45, dtnbp1, furin, rab23, vps53, lamp2, abcb6, spns2, mcoln1, lamp3, vta1,
steap2, vps16, tlr3, chmp6, abcb11.2, pld3, itm2b, leprot, clcn6, cd68, ntrk2, rab8b, ehd2, tmem45b, aqp4, slc48a1, htr4, sort1, mcoln2, rhobtb2, tmem150b, steap3, golim4, dio3

Genes annotated directly: located in, IEA | is active in, IBA (7):
- vac14 (Vac14 homolog)
- tpcn1 (two pore segment channel 1)
- clcn5 (chloride channel, voltage-sensitive 5)
- clcn4 (chloride channel, voltage-sensitive 4)
- acap3 (ArfGAP with coiled-coil, ankyrin repeat and PH domains 3)
- tbc1d5 (TBC1 domain family member 5)
- acap2 (ArfGAP with coiled-coil, ankyrin repeat and PH domains 2)

Genes annotated directly: is active in, IBA (27):
- abhd17a (abhydrolase domain containing 17A)
- abhd17b (abhydrolase domain containing 17B)
- abhd17c (abhydrolase domain containing 17C)
- ap3d1 (adaptor related protein complex 3 subunit delta 1)
- appl1 (adaptor protein, phosphotyrosine interacting with PH domain and leucine zipper 1)
- appl2 (adaptor protein, phosphotyrosine interacting with PH domain and leucine zipper 2)
- clcn3 (chloride channel, voltage-sensitive 3)
- dnajc13 (DnaJ heat shock protein family (Hsp40) member C13)
- mrpl47 (mitochondrial ribosomal protein L47)
- pikfyve (phosphoinositide kinase, FYVE finger containing)
- plekhm2 (pleckstrin homology and RUN domain containing M2)
- rab15 (RAB15, member RAS oncogene family)
- rab35 (RAB35, member RAS oncogene family)
- rab35l (RAB35, member RAS oncogene family like)
- rep15 (RAB15 effector protein)
- senp5 (SUMO specific peptidase 5)
- slc11a1 (solute carrier family 11 member 1)
- slc11a2 (solute carrier family 11 member 2)
- slc66a2 (solute carrier family 66 member 2, gene 1)
- slc66a2.2 (solute carrier family 66 member 2, gene 2)
- snx1 (sorting nexin 1)
- snx2 (sorting nexin 2)
- tmem108 (transmembrane protein 108)
- vps13a (vacuolar protein sorting 13 homolog A)
- vps13c (vacuolar protein sorting 13 homolog C)
- vps13d (vacuolar protein sorting 13 homolog D)
- wdr44 (WD repeat domain 44)

Further genes annotated to more specific terms (173):
abhd6, ap5m1, arf6, arf6.2, arl10b, arl8a, arl8b, atg9a, atp11b, atp13a2, atp13a3, atp13a4, atp13a5, atp13a5l, atp13a5l.2, atp13al, baiap3, cd63, cdip1, cftr, chmp1a, chmp1b, chmp2a, chmp2b, chmp3,
chmp4b, chmp4c, chmp7, clvs1, clvs2, dagla, ehd1, ephb1, gga1, gga3, gosr2, gripap1, herpud2, hgs, inpp4a, inpp5b, kif16b, lamp1, lamtor1, lamtor2, lamtor3l, laptm4b, ldlrad4, LOC100493455, LOC100494846,
LOC101730599, LOC105948244, LOC108645255, LOC116406486, lztr1, mapkap1, marchf1, marchf3, marchf8, mhc2-daa, mhc2-dab, mhc2-dcb, mhc2-dma, mmgt1, mon2, mreg, mvb12a, myof, nsg1, ntrk1, ocrl, osbpl11, pacsin2, pdlim4, pi4k2b,
pip4p1, pip4p2, pld1, plekhf2, plpp2, pmepa1, rab11a, rab11b, rab11b.2, rab11fip1, rab11fip2, rab11fip3, rab11fip4, rab11fip4l, rab11fip5, rab12, rab13, rab14, rab4b, rab5a, rab5b, rab5c, rab7a, rap2a, rap2b,
rap2c, rmc1, rnf13, rufy1, scamp1, scamp3, scamp5, scamp5.2, sh3gl1, slc15a4, slc1a1, slc30a3, slc30a4, slc31a1, slc31a2, slc39a14, slc39a4, slc9a3, slc9a5, slc9a6, slc9a7, slc9a9, snf8, snx12, snx16,
snx20, snx21, snx27, snx3, snx30, snx4, snx8, sorcs2, sorl1, stam, stam2, stard3, stard3nl, stx12, stx7, syndig1, tmem106b, tmem163, tmem184a, tmem59, tpcn2, tsg101, tspan15, ubap1, ubap1l,
vamp4, vamp7, vopp1, vps11, vps18, vps25, vps28, vps33a, vps33b, vps36, vps37a, vps37b, vps37d, vps4a, vps4b, vti1a, vti1b, washc1, washc2c, zfyve16, zfyve27, zfyve28a, zfyve9

Identifier: GO:0010008
Synonyms: endosomal membrane
Parent terms: is a cytoplasmic vesicle membrane; is a bounding membrane of organelle; part of endosome
Child terms with annotated genes: ESCRT I complex (8); ESCRT II complex (3); ESCRT III complex (10); cytoplasmic side of endosome membrane (4); extrinsic component of endosome membrane (1); early endosome membrane (81); late endosome membrane (98); endolysosome membrane (1); recycling endosome membrane (57); postsynaptic endosome membrane (1); presynaptic endosome membrane (1)
